abnormal cilium morphology in the multiciliated epidermal cell
Xenopus tropicalis, Xenbase phenotype annotations

A morphological abnormality of the cilium in the multiciliated epidermal cell.

Identifier: XPO:0133440
Synonyms: Abnormal morphology of the cilium in the multiciliated epidermal cell

Genes whose perturbation gives this phenotype (3):
- ift172 (intraflagellar transport 172): CRISPR PMID:34548398
- ift70a (intraflagellar transport 70a): CRISPR PMID:34548398
- ift80 (intraflagellar transport 80): CRISPR PMID:34548398
